Organism: Homo sapiens
Source: Harmonizome dataset DisGeNET Gene-Disease Associations
Set type: disease
Association: gene-disease associations curated from genetic association studies
Measurement: genetic association by data aggregation from genome-wide association and other genetic association studies

Genes (153):
AHR, ALK, APC, AQP1, ARID1A, ATOH1, BAMBI, BCCIP, BCL2, BRAF, BRCA1, BRD8, CAPN1, CCND1, CCR9, CCS, CD274, CD44, CD74, CDKN1A, CDKN1B, CDKN2A, CDX2, CEACAM3, CEACAM5,
CEACAM7, CHEK2, CHST4, CLDN3, CLDN7, CRP, CTNND1, DCC, EGFR, EPCAM, EPHB2, ERBB2, ESR1, ETS1, FGF3, FOXA1, FOXM1, GATA3, GATA6, GMNN, GNAS, GOLPH3, GPC3, HDAC1, HIF1A,
HLA-B, HNRNPU, HOXD9, HPSE, HSP90AB1, IGF1, IGSF1, ING5, INTS2, KRAS, KRT20, LEP, LGALS3, LIAT1, LIMS1, LMNA, LTBP1, MAP2K7, MAP4, MAPK1, MDM2, MECP2, MET, MFAP5, MGMT,
MLH1, MMP13, MRC1, MSH2, MSH6, MUC1, MUC2, MUC3A, MUC4, MUC5AC, MYC, NAA25, NAPSA, NKX2-1, NOP2, NOS1, NOS2, NRG1, NSUN5, PAX8, PGR, PIK3CA, PIK3CB, PIK3CD, PIK3CG,
PIP, PLIN2, PMS2, PPP2R1A, PSG2, PTEN, QPCT, RAD50, RAF1, RAG2, RASA1, REG4, RNF43, RSF1, SATB1, SATB2, SCO2, SEPTIN9, SETD2, SF3B1, SGSM3, SLC12A9, SLC1A2, SLC2A1, SLC39A1,
SLC3A2, SMAD3, SMAD4, SMARCB1, SMUG1, STK11, SULT4A1, SYK, TERT, TFF1, TFF3, TGFB1, TGFBI, TKTL1, TMPRSS2, TNR, TOMM34, TP53, TRAK1, TTF1, TTR, TUBGCP3, TWIST1, TYMP, UCN,
VEGFA, XPO1, ZHX2

Gene list: Mucinous Adenocarcinoma
An adenocarcinoma that derives_from epithelial cells originating in glandular tissue, which produce mucin. (Human Disease Ontology, DOID_3030)
Link: https://www.disgenet.org/browser/0/1/0/C0007130
